GO term: UV protection
Species: Gallus gallus
Database: Gene Ontology annotations
Description: Any process in which an organism or cell protects itself from ultraviolet radiation (UV), which may also result in resistance to repeated exposure to UV.
Identifier: GO:0009650
Synonyms: ultraviolet protection
Parent terms: is a response to UV
Aspect: biological process
Evidence codes: IEA electronic annotation

Genes annotated directly: involved in, IEA (4):
- CAT (catalase)
- GPX1 (glutathione peroxidase 1)
- LOC424919 (deoxyribodipyrimidine photo-lyase-like)
- XPA (XPA, DNA damage recognition and repair factor)
